SLC27A2 (Homo sapiens): relations recorded in curated interaction databases

SLC27A2 interacts with ABCD1 (BioGRID) [PMID 16781659]; ADIPOR2 (BioGRID) [PMID 35993436]; ARMC6 (IntAct/BioGRID) [PMID 28514442, 33961781]; ATP6V0D1 (IntAct/BioGRID) [PMID 28514442, 33961781]; BCAR1 (BioGRID) [PMID 33001583]; BCL2L2 (IntAct/BioGRID) [PMID 28514442, 33961781]; BCL2L2-PABPN1 (IntAct/BioGRID) [PMID 28514442, 33961781]; BSG (BioGRID) [PMID 34709727]; BZW2 (IntAct/BioGRID) [PMID 28514442]; C3orf52 (BioGRID) [PMID 33961781]; CALR (BioGRID) [PMID 10198260]; CAMK1D (BioGRID) [PMID 33961781]; CCDC47 (BioGRID) [PMID 35271311]; CCNB1 (IntAct/BioGRID) [PMID 26496610]; CCNF (BioGRID) [PMID 36114006]; CHRNA1 (BioGRID) [PMID 33961781]; CISD2 (BioGRID) [PMID 33961781]; CLPP (BioGRID) [PMID 31056398]; CNPPD1 (IntAct/BioGRID) [PMID 28514442, 33961781]; CNR2 (IntAct/BioGRID) [PMID 31616248]; CTDSPL2 (IntAct/BioGRID) [PMID 26496610]; CUL3 (BioGRID) [PMID 35563538]; CUL4A (BioGRID) [PMID 32235678]; DDX39A (BioGRID) [PMID 32393512]; DERL1 (BioGRID) [PMID 34079125].
SLC27A2 interacts with DYM (BioGRID) [PMID 33961781]; EID3 (BioGRID) [PMID 26186194]; EIF2B2 (IntAct/BioGRID) [PMID 28514442, 33961781]; EXOC8 (IntAct/BioGRID) [PMID 28514442, 33961781]; FAM177A1 (IntAct/BioGRID) [PMID 26186194, 28514442, 33961781]; FASN (BioGRID) [PMID 33961781]; GNAI2 (BioGRID) [PMID 33961781]; GPD1 (BioGRID) [PMID 33961781]; GPR182 (BioGRID) [PMID 33961781]; GPR45 (BioGRID) [PMID 33961781]; GSDME (IntAct/BioGRID) [PMID 28514442, 33961781]; H4C1 (BioGRID) [PMID 30804502]; H4C11 (BioGRID) [PMID 30804502]; H4C12 (BioGRID) [PMID 30804502]; H4C13 (BioGRID) [PMID 30804502]; H4C14 (BioGRID) [PMID 30804502]; H4C15 (BioGRID) [PMID 30804502]; H4C16 (BioGRID) [PMID 30804502]; H4C2 (BioGRID) [PMID 30804502]; H4C3 (BioGRID) [PMID 30804502]; H4C4 (BioGRID) [PMID 30804502]; H4C5 (BioGRID) [PMID 30804502]; H4C6 (BioGRID) [PMID 30804502]; H4C8 (BioGRID) [PMID 30804502]; H4C9 (BioGRID) [PMID 30804502].
SLC27A2 interacts with HAUS7 (IntAct/BioGRID) [PMID 26186194, 28514442, 33961781]; HEATR1 (IntAct/BioGRID) [PMID 28514442]; HEATR3 (BioGRID) [PMID 33961781]; HPS1 (BioGRID) [PMID 26186194, 33961781]; HSD17B11 (BioGRID) [PMID 34079125]; IGHM (BioGRID) [PMID 33961781]; IPO5 (BioGRID) [PMID 33961781]; KCNE4 (BioGRID) [PMID 33961781]; KIF14 (BioGRID) [PMID 31586073]; KIF23 (BioGRID) [PMID 31586073]; KPNA2 (BioGRID) [PMID 33961781]; KPNB1 (IntAct/BioGRID) [PMID 26496610]; LPCAT1 (IntAct/BioGRID) [PMID 26186194, 28514442, 33961781]; LRRC73 (BioGRID) [PMID 33961781]; MAD2L2 (BioGRID) [PMID 30022168]; METTL9 (BioGRID) [PMID 33961781]; MIGA2 (IntAct/BioGRID) [PMID 28514442]; MINDY2 (IntAct/BioGRID) [PMID 26186194, 28514442, 33961781]; MRPL34 (IntAct/BioGRID) [PMID 28514442, 33961781]; NCBP3 (IntAct) [PMID 32960270]; NCSTN (BioGRID) [PMID 22939629]; NKAIN1 (BioGRID) [PMID 33961781]; NPC1 (BioGRID) [PMID 33144569]; NRP1 (BioGRID) [PMID 34709727]; OTOA (BioGRID) [PMID 33961781].
SLC27A2 interacts with OTULINL (BioGRID) [PMID 31056421]; P2RY6 (IntAct/BioGRID) [PMID 30833792]; PEX14 (BioGRID) [PMID 10198260]; PEX5 (BioGRID) [PMID 20178365]; PIGH (BioGRID) [PMID 33961781]; PLEKHA4 (BioGRID) [PMID 31091453]; PNMA6A (BioGRID) [PMID 33961781]; PNPLA3 (IntAct/BioGRID) [PMID 26186194, 28514442, 33961781]; PPP1R15B (BioGRID) [PMID 33961781]; PPP6R2 (IntAct/BioGRID) [PMID 28514442, 33961781]; PRKCSH (IntAct/BioGRID) [PMID 26186194, 28514442, 33961781]; RAB2B (BioGRID) [PMID 33961781]; RAMP3 (BioGRID) [PMID 33961781]; RANBP6 (IntAct/BioGRID) [PMID 28514442, 33961781]; RETREG2 (IntAct/BioGRID) [PMID 26496610]; RETREG3 (BioGRID) [PMID 33961781]; RHOC (BioGRID) [PMID 31871319]; RNF11 (BioGRID) [PMID 31985874]; RNF123 (BioGRID) [PMID 33961781]; RNF139 (BioGRID) [PMID 32614325]; ROPN1 (IntAct/BioGRID) [PMID 28514442]; SAAL1 (BioGRID) [PMID 33961781]; SCGB2A1 (BioGRID) [PMID 33961781]; SCGB2A2 (IntAct/BioGRID) [PMID 28514442]; SDHA (BioGRID) [PMID 10198260, 22939629].
SLC27A2 interacts with SEC61B (BioGRID) [PMID 34079125, 35271311]; SFTPA2 (BioGRID) [PMID 33961781]; SLC15A3 (IntAct/BioGRID) [PMID 30833792]; SLC33A1 (IntAct/BioGRID) [PMID 26496610]; SLC39A4 (BioGRID) [PMID 26186194, 33961781]; SMPD1 (BioGRID) [PMID 26186194, 33961781]; SPC24 (IntAct/BioGRID) [PMID 26496610]; TMEM169 (BioGRID) [PMID 33961781]; TSPAN15 (BioGRID) [PMID 33961781]; TSPAN5 (BioGRID) [PMID 26186194]; TTYH1 (BioGRID) [PMID 33961781]; TUBA4A (BioGRID) [PMID 33961781]; UBAC1 (BioGRID) [PMID 33961781]; UBC (BioGRID) [PMID 28190767]; UNC45A (IntAct/BioGRID) [PMID 28514442, 33961781]; UNC93B1 (IntAct/BioGRID) [PMID 30833792]; VAC14 (BioGRID) [PMID 33961781]; WDR5 (BioGRID) [PMID 33022573]; XPO6 (BioGRID) [PMID 33961781]; YWHAQ (BioGRID) [PMID 15161933]; YWHAZ (IntAct) [PMID 15161933]; ZDHHC12 (BioGRID) [PMID 33961781]; ZNRF4 (BioGRID) [PMID 32614325].